hsa-miR-572
Homo sapiens, Harmonizome dataset TargetScan Predicted Conserved microRNA Targets

microRNA 572. microRNAs (miRNAs) are short (20-24 nt) non-coding RNAs that are involved in post-transcriptional regulation of gene expression in multicellular organisms by affecting both the stability and translation of mRNAs. miRNAs are transcribed by RNA polymerase II as part of capped and polyadenylated primary transcripts (pri-miRNAs) that can be either protein-coding or non-coding. The primary transcript is cleaved by the Drosha ribonuclease III enzyme to produce an approximately 70-nt stem-loop precursor miRNA (pre-miRNA), which is further cleaved by the cytoplasmic Dicer ribonuclease to generate the mature miRNA and antisense miRNA star (miRNA*) products. The mature miRNA is incorporated into a RNA-induced silencing complex (RISC), which recognizes target mRNAs through imperfect base pairing with the miRNA and most commonly results in translational inhibition or destabilization of the target mRNA. The RefSeq represents the predicted microRNA stem-loop. [provided by RefSeq, Sep 2009] (NCBI Entrez Gene Database, 693157)

Link: http://www.targetscan.org/cgi-bin/targetscan/vert_70/targetscan.cgi?mirg=hsa-miR-572
Set type: microRNA
Association: target gene-microRNA associations predicted using conserved miRNA seed sequences
Measurement: association by computational motif search

Genes (10):
- TAOK2 (TAO kinase 2)
- TMEM260 (transmembrane protein 260)
- GORAB (golgin, RAB6 interacting)
- NCAM1 (neural cell adhesion molecule 1)
- VSTM2A (V-set and transmembrane domain containing 2A)
- GRK2 (G protein-coupled receptor kinase 2)
- NFIX (nuclear factor I X)
- RAB35 (RAB35, member RAS oncogene family)
- FOXD2 (forkhead box D2)
- COXFA4L2 (cytochrome c oxidase hypoxia associated subunit FA4L2)
